Gene list: fatty acid elongation, unsaturated fatty acid (GO:0019368)
Species: Danio rerio
Database: FishEnrichr library GO Biological Process 2018
Set type: genes annotated to a Gene Ontology biological process

Genes (12):
- elovl1a (ELOVL fatty acid elongase 1a)
- elovl1b (ELOVL fatty acid elongase 1b)
- elovl2 (ELOVL fatty acid elongase 2)
- elovl4a (ELOVL fatty acid elongase 4a)
- elovl4b (ELOVL fatty acid elongase 4b)
- elovl5 (ELOVL fatty acid elongase 5)
- elovl6 (ELOVL fatty acid elongase 6)
- elovl6l (ELOVL family member 6, elongation of long chain fatty acids like)
- elovl7a (ELOVL fatty acid elongase 7a)
- elovl7b (ELOVL fatty acid elongase 7b)
- elovl8a (ELOVL fatty acid elongase 8a)
- elovl8b (ELOVL fatty acid elongase 8b)
